Organism: Rattus norvegicus
Source: Gene Ontology annotations
Aspect: molecular function
Evidence codes: ISO sequence orthology

Genes annotated directly (2):
- Ifnar1: enables, ISO
- Ifnar2: enables, ISO

GO term: type I interferon binding
Binding to a type I interferon. Type I interferons include the interferon-alpha, beta, delta, epsilon, zeta, kappa, tau, and omega gene families.
Identifier: GO:0019962
Synonyms: type I IFN binding
Parent terms: is a interferon binding
